Organism: Homo sapiens
Source: ChEA3 tissue library, upper GI
Content: genes co-expressed with the factor in samples of this tissue

Co-expressed genes (300):
ARL5AP3 OR4C10P MARK2P13 CLC FTLP18 AC000111.4 LHB GTF3AP2 AC016561.1 RP11-345I18.6 OR5B15P RBPJL AGRP BSPH1 OR6S1 RP11-366M4.14 PTP4A1P2 RCC2P8 PRG2 RP11-397E7.4 LCE1E CELA1 RP11-848P1.7 XXBAC-BPG13B8.11 RPL12P29
OR5BH1P RP11-686D22.10 PCDHB17P MRPS18BP1 RP11-18B3.3 BTG4 HNRNPA1P19 AC011753.6 RPL15P1 RP11-746M1.2 NHP2P2 RPL26P9 RP11-534I8.1 RPRML XKRYP3 XKRYP6 PRSS57 MFAP1P1 VTA1P2 RP11-133L14.2 AC012314.19 MTND2P40 SLC25A24P2 TARDBPP2 RP11-378I6.2
AC008592.3 GZMK RP11-758G22.2 CCT5P1 RP11-63K6.1 RP5-934G17.6 RP11-745K9.2 CACNG1 LRRC14B TBC1D3P4 TRAT1 DMAC1P1 ELL2P1 RP11-109N23.6 RP11-386G11.11 XXBAC-BPG637J10.3 PRAC1 RP11-208C17.4 MTND5P25 DEFB132 RP11-410C4.1 RP11-419M24.5 KRT8P50 RP11-361A23.1 AC018634.9
NCAPD2P1 KRT223P CTD-2114J12.1 RP11-33I11.3 RP11-411B10.8 TRAV30 C17orf78 RP11-644F5.15 RP11-184I16.3 BPIFB6 AC022819.1 CES1P2 RP11-345K9.3 RP11-807C20.2 MTCO2P29 PRAMEF36P OR9G1 CRH OR5M14P NAPSB AC084121.14 RP1-177A13.1 MRPS36P3 RP11-11L12.2 CYP4F9P
GOLGA6C MTND4LP1 AQP12B RPL39P6 SOX30 TMEM183AP1 UQCRBP3 TRGV9 ETF1P3 LTV1P1 ZNF519P2 OR2AS1P AGGF1P9 RP11-953B20.2 PTP4A2P1 NEFHP1 MARK2P17 PSMC1P9 MTND4P24 IGKV1OR1-1 EXTL2P1 TMPRSS5 RPS23P5 RPS12P18 OXT
XCL2 CTD-2014N11.1 PTPRCAP EIF4A1P1 RP11-62H7.2 MTCO3P42 RHOXF1P1 RPL7P34 AC072052.7 PRR23B RP11-391J13.1 AQP12A APOC2 RP11-370B6.1 ELOBP4 MTCO3P31 CD3E MS4A3 SRRM5 RP11-331H2.4 OR5J1P OFD1P18Y ARF4P1 CATSPER1 CD69
TRIM64FP SLC5A11 TRIM49D2 OR52K3P NDUFAB1P1 RP11-529G21.3 RP11-122L4.2 OTOF S1PR4 GOLGA2P4 RPL30P9 FAM197Y6 PRAMEF34P RP11-51L5.1 RP11-1113L8.6 RP11-270F18.2 CFHR4 RP11-439I14.1 KRT18P12 RP11-4K3__A.3 TP53TG3B CKBP1 MTND6P17 CLEC9A FABP1
P2RY10 HLA-DRB7 RP11-795A2.2 SELL RP11-73E6.2 MPL GCG AC024082.4 RP11-779O18.2 TRIM77 EIF3FP1 DCT SAXO1 RP4-562J12.1 RP11-819M15.2 FAM231A RP11-402J7.2 RP13-1056D16.2 RP11-480O10.2 RP11-322E11.1 MTCO3P39 MTND5P19 KLRB1 RP11-455B2.9 AC093166.3
RP11-417N10.3 KRT18P22 XKRYP7 GNGT1 AC087499.7 TEX38 KRT39 GAPDHP14 FAM197Y8 HMGN2P41 KRT8P44 RARRES2P3 TAAR5 RP11-313C15.2 KIR2DL4 AC104389.1 CTD-2299E8.1 ACRBP PRAMEF25 RP5-905H7.7 EOMES CD7 RHEBL1 HMGB1P17 NPFFR1
RP11-542E6.3 CUX2P1 MTCO2P12 ZAR1L RP11-305B6.1 LRCOL1 RP4-799G3.2 RPL21P121 RP11-432I13.6 CYLC1 APOOL LHX5 RP11-432B6.1 GAPDHP45 IGHV1OR15-1 RP11-294C11.4 GTF2IP9 AC092106.1 MIXL1 OR7E158P RP11-267C16.2 SLC60A2P1 AC073325.2 ADCY10 RP6-29D12.3
CAMK2B SPATA4 LUZP4 WIPF3 RP11-430A19.2 SLITRK4 AC018512.1 MTND4P8 ZNF734P IRX1P1 SIX3 TRABD2A RP11-38O14.5 MTND1P14 CHST5 INTS4P1 SRP72P1 RP4-569D19.5 DUXAP5 SLITRK2 PGAM1P9 AC116050.1 RP11-262D11.2 FTLP8 RP3-405J10.2
RP11-170L9.1 HDC EIF1P3 ANKRD1 PPM1N FMO10P TMF1P1 OR52Q1P SOX17 RP11-745I13.1 AC008914.1 XXBAC-BPG34I8.3 RP11-74B21.1 WNT3 PHACTR2P1 MTCO1P17 TRBC2 GATA2 ZNF70 RP5-994D16.11 AC004920.2 MTND4LP19 SMC1B DCD RP11-113I24.1

Transcription factor: PTF1A (pancreas associated transcription factor 1a)
